PPARA (peroxisome proliferator activated receptor alpha)
Homo sapiens, ChEA3 tissue library, ovary

Content: genes co-expressed with the factor in samples of this tissue

Co-expressed genes (300):
CYP3A5, ABAT, SLC27A5, SLCO2B1, SLC13A5, ALDH2, ABCC6, HAMP, ASGR1, VTN, ITIH4, TFR2, TMEM176A, HPX, ITIH1, CYP8B1, AGXT, ADH1A, CYP27A1, SERPINA1, A1BG, HNF4A, MAT1A, SERPINA3, FTCD,
PCK1, AMBP, SLC25A47, ALDOB, RBP4, CLEC4G, FGL1, AGT, SERPINF2, UPB1, UGT1A1, SULT2A1, AGMAT, EPHX2, HSD17B6, SARDH, KANK1, TMPRSS6, APOA5, IYD, SLC10A1, APOA2, TTR, PROC, F2,
TMEM176B, ADH4, NUGGC, SERPINA6, CYB5A, GC, PGLYRP2, ALDH1L1, COLEC11, ACSM2A, PKLR, APOA1, ITIH3, PON3, FGG, ADH1B, AHSG, SLC22A7, TTC38, AZGP1, GCGR, CPN2, APOC3, ALDH4A1, C8G,
BHMT2, HPN, APOB, ASGR2, TF, SLC22A1, SORD, HPR, CYP2A6, FGA, DBH, CYP2C8, ADH1C, SLC38A3, DNASE1L3, OIT3, SLC35E3, HAAO, APOH, CYP2E1, CD5L, UGT2B15, BHMT, KNG1, GPD1,
PGPEP1, NR1I3, HGFAC, GABPB2, APOF, SERPINA11, ARG1, GHR, KLF15, KHK, SLC28A1, RDH16, SLC6A1, UGT1A4, SERPINA4, MLXIPL, HSD17B13, APOC2, CHDH, ACSM2B, PRODH2, ANGPTL6, MOGAT2, UGT2B4, CCL16,
GLYCTK, CYP2D6, TAT, CDHR5, C4BPA, GPLD1, LDHD, ORM1, ACOX2, SLC2A2, PIK3AP1, C8A, CYP4A11, ANKS4B, F7, GPT, RORC, REEP6, APCS, LRG1, APOE, ACOX1, C8B, CNKSR3, LBP,
ST8SIA1, RP11-162P23.2, ALDH6A1, CYP2C9, INHBC, CYSLTR1, CYP1A2, ACADSB, SERTM2, PAH, ZBTB16, C4orf36, LECT2, ARHGEF10L, NPC1L1, SERPINC1, SLC39A5, CD302, ALB, SEC14L4, GDF2, SERPINA10, ASPDH, APOC1, HLA-DQA1,
C3P1, AKR7A3, A1CF, HPD, RPS6KA5, HJV, PLG, IGFALS, RBP5, SLC30A10, HRG, DHODH, RP5-966M1.6, FRK, MBL2, HYAL1, CYP4F2, PON1, F9, CFHR1, FCGRT, CPN1, HYCC2, ASPG, CDO1,
TIPE1, CHRNA4, SLC25A20, MTND4P20, MPV17L, ALDH8A1, SSTR2, TTPA, ADH6, MASP2, G6PC1, P2RX5-TAX1BP3, TMEM45A, INS-IGF2, WDPCP, CSF1R, CLIP1, ABCG8, HMGCS2, CFLAR, FCN2, OTC, APOC4-APOC2, TRMT9B, SERPINA7,
AKR7L, APOC1P1, BAAT, ABCC9, CCL14, ECHDC2, HAO1, SLCO1B1, TMEM192, LAIR1, AGO3, GDF7, C4B, FTO, MT1G, RP11-566K19.12, MYCBPAP, ADAMTSL3, TRANK1, C1R, FAM221A, C2, PSD4, FAM163B, CDKL5,
CFHR3, GJB1, INTU, ZC3H11D, PEX26, F10, NR1I2, ADRA1A, MORC4, KLHL6, LSAMP, USHBP1, KRT17P8, TRIM72, ZNF264, FMO3, CYP3A4, C6, TOGARAM2, CD163, MARCO, MST1P2, AKR1D1, OPLAH, SIK2,
TPST2, PECAM1, LRMDA, STAB1, DACT3, PEAK1, TMEM140, LRP1, RP1-209B9.2, ORM2, AOC4P, ACADS, DPYS, UROC1, ZNF26, FAM241A, NDRG2, C9, ZNF397, TMEM82, F11, KLRD1, FAM228B, ACAA1, MS4A6A
